# neuropeptide hormone activity

Organism: Homo sapiens
Source: Harmonizome dataset GO Molecular Function Annotations 2015
Set type: molecular function

The action characteristic of a neuropeptide hormone, any peptide hormone that acts in the central nervous system. A neuropeptide is any of several types of molecules found in brain tissue, composed of short chains of amino acids; they include endorphins, enkephalins, vasopressin, and others. They are often localized in axon terminals at synapses and are classified as putative neurotransmitters, although some are also hormones. (Gene Ontology, GO_0005184)

Genes (25):
- TRH (thyrotropin releasing hormone)
- CALCB (calcitonin related polypeptide beta)
- CORT (cortistatin)
- AVP (arginine vasopressin)
- PYY (peptide YY)
- PRLH (prolactin releasing hormone)
- NPPA (natriuretic peptide A)
- NPFF (neuropeptide FF-amide peptide precursor)
- SPX (spexin hormone)
- GRP (gastrin releasing peptide)
- NTS (neurotensin)
- PPY (pancreatic polypeptide)
- UCN (urocortin)
- ADCYAP1 (adenylate cyclase activating polypeptide 1)
- AGRP (agouti related neuropeptide)
- CRH (corticotropin releasing hormone)
- PNOC (prepronociceptin)
- PENK (proenkephalin)
- VIP (vasoactive intestinal peptide)
- CCK (cholecystokinin)
- QRFP (pyroglutamylated RFamide peptide)
- OXT (oxytocin/neurophysin I prepropeptide)
- GAL (galanin and GMAP prepropeptide)
- VGF (VGF nerve growth factor inducible)
- NPY (neuropeptide Y)

Link: http://amigo.geneontology.org/amigo/term/GO:0005184
